Organism: Homo sapiens
Source: Harmonizome dataset GO Biological Process Annotations 2025
Set type: biological process
Association: gene-biological process associations from curated gene annotations
Measurement: association by literature curation

Genes (19):
- NANOG (Nanog homeobox)
- PDCD2 (programmed cell death 2)
- FERMT2 (FERM domain containing kindlin 2)
- HMGA2 (high mobility group AT-hook 2)
- CITED1 (Cbp/p300 interacting transactivator with ED-rich tail 1)
- KAT7 (lysine acetyltransferase 7)
- TERT (telomerase reverse transcriptase)
- TGFBR1 (transforming growth factor beta receptor 1)
- SOX11 (SRY-box transcription factor 11)
- TGFB1 (transforming growth factor beta 1)
- GJA1 (gap junction protein alpha 1)
- HNRNPU (heterogeneous nuclear ribonucleoprotein U)
- PTPRC (protein tyrosine phosphatase receptor type C)
- CCNE1 (cyclin E1)
- N4BP2L2 (NEDD4 binding protein 2 like 2)
- KDM1A (lysine demethylase 1A)
- THPO (thrombopoietin)
- EPCAM (epithelial cell adhesion molecule)
- LTBP3 (latent transforming growth factor beta binding protein 3)

Gene set: positive regulation of stem cell proliferation
Any process that activates or increases the frequency, rate or extent of stem cell proliferation. (Gene Ontology, GO_2000648)
Link: http://amigo.geneontology.org/amigo/term/GO:2000648
